Organism: Mus musculus
Source: Enrichr library miRTarBase 2017
Set type: experimentally supported targets of a microRNA
Resource: http://mirtarbase.mbc.nctu.edu.tw/

Genes (11):
Spesp1, Zyg11b, C21ORF91, Cnep1r1, Mideas, Tmem63b, Trim44, Ppp1r1c, Sh3gl2, Nfia, Adtrp

Gene list: mmu-miR-5117-5p
